Phenotype: abnormal carotid artery morphology
Species: Mus musculus
Database: Mouse Genome Informatics, Mammalian Phenotype annotations of single-gene genotypes
Description: any structural anomaly of the bilaterally paired branched arteries that deliver oxygenated nutrient filled blood from the heart to the head, neck, and brain; of the two common carotid arteries, which extend headward on each side of the anterior neck, the left originates in the arch of the aorta over the heart; the right originates in the brachiocephalic trunk, the largest branch from the arch of the aorta; each common carotid artery divides into an external and an internal carotid artery near the top of the thyroid
Identifier: MP:0004181
Parent terms: is a abnormal systemic artery morphology
Child terms with annotated genes: abnormal carotid body morphology (3); abnormal common carotid artery morphology (14); abnormal internal carotid artery morphology (15); abnormal external carotid artery morphology (5); abnormal carotid artery origin (1); increased carotid artery tortuosity (1)

Genes whose perturbation gives this phenotype (12):
- Atp11a (ATPase, class VI, type 11A): Atp11a<tm1a(KOMP)Wtsi>/Atp11a<tm1a(KOMP)Wtsi>
- Edn1 (endothelin 1): Edn1<tm1Utj>/Edn1<tm1Utj> PMID:7615798
- Ednra (endothelin receptor type A): Ednra<tm1Ywa>/Ednra<tm1Ywa> PMID:9449664
- Eng (endoglin): Eng<tm1Dyl>/Eng<tm1Dyl> PMID:10348742
- Enpp1 (ectonucleotide pyrophosphatase/phosphodiesterase 1): Enpp1<asj>/Enpp1<asj> PMID:23798568
- F2r (coagulation factor II thrombin receptor): F2r<tm1Pago>/F2r<tm1Pago> PMID:10591683
- Foxm1 (forkhead box M1): Foxm1<tm1.1Rhc>/Foxm1<tm1.1Rhc> PMID:15817462
- Rpgrip1l (Rpgrip1-like): Rpgrip1l<tm1a(EUCOMM)Wtsi>/Rpgrip1l<tm1a(EUCOMM)Wtsi>
- Sema3c (sema domain, immunoglobulin domain (Ig), short basic domain, secreted, (semaphorin) 3C): Sema3c<L605P>/Sema3c<L605P> PMID:15548583
- Shc1 (src homology 2 domain-containing transforming protein C1): Shc1<tm1Paw>/Shc1<tm1Paw> PMID:10809671
- Tdg (thymine DNA glycosylase): Tdg<tm1.1Abc>/Tdg<tm1.1Abc> PMID:21722948
- Vegfa (vascular endothelial growth factor A): Vegfa<tm1Pec>/Vegfa<tm1Pec> PMID:12539040

Further genes annotated to more specific terms (33):
- Rala (Ras like proto-oncogene A)
- Brd2 (bromodomain containing 2)
- Otulin (OTU deubiquitinase with linear linkage specificity)
- Del(16Dgcr2-Hira)1Rak
- Kctd10 (potassium channel tetramerisation domain containing 10)
- Hoxa1 (homeobox A1)
- Gas2l2 (growth arrest-specific 2 like 2)
- Tulp4 (TUB like protein 4)
- Phox2b (paired-like homeobox 2b)
- Egln3 (egl-9 family hypoxia-inducible factor 3)
- Crim1 (cysteine rich transmembrane BMP regulator 1)
- Sdhd (succinate dehydrogenase complex, subunit D, integral membrane protein)
- Aldh1a2 (aldehyde dehydrogenase family 1, subfamily A2)
- Six1 (sine oculis-related homeobox 1)
- Dll4 (delta like canonical Notch ligand 4)
- Chd7 (chromodomain helicase DNA binding protein 7)
- Efemp2 (epidermal growth factor-containing fibulin-like extracellular matrix protein 2)
- Pax3 (paired box 3)
- Sh3pxd2a (SH3 and PX domains 2A)
- Foxo1 (forkhead box O1)
- B9d2 (B9 protein domain 2)
- Psph (phosphoserine phosphatase)
- Pth1r (parathyroid hormone 1 receptor)
- Nsun2 (NOL1/NOP2/Sun domain family member 2)
- Chrd (chordin)
- Pax9 (paired box 9)
- Setd5 (SET domain containing 5)
- Morc2a (microrchidia 2A)
- Mrtfb (myocardin related transcription factor B)
- Crk (Crk proto-oncogene, adaptor protein)
- P2rx4 (purinergic receptor P2X, ligand-gated ion channel 4)
- Chtop (chromatin target of PRMT1)
- Fbln1 (fibulin 1)
